Disease: Charcot-Marie-Tooth disease type 2KK
Species: Xenopus tropicalis
Database: Alliance of Genome Resources disease annotations
Description: A Charcot-Marie-Tooth disease type 2 characterized by motor nerves in the lower limbs, leading to gait difficulties with foot drop, increased falls, muscle atrophy of the lower limbs, and areflexia that has material basis in homozygous mutation in the ARHGAP19 gene on chromosome 10q24.
Identifier: DOID:0061251
Synonyms: Charcot-Marie-Tooth disease, axonal, type 2KK; CMT2KK
Parent terms: is a Charcot-Marie-Tooth disease type 2; is a autosomal recessive disease
Evidence codes: IEA electronic annotation

Associated genes (1):
- arhgap19 (Rho GTPase activating protein 19): implicated via orthology, IEA based on ARHGAP19 (Hsa)
